Organism: Homo sapiens
Source: Harmonizome dataset GO Biological Process Annotations 2025
Set type: biological process
Association: gene-biological process associations from curated gene annotations
Measurement: association by literature curation

Genes (95):
- NIBAN1 (niban apoptosis regulator 1)
- TNIK (TRAF2 and NCK interacting kinase)
- RACK1 (receptor for activated C kinase 1)
- ITGA6 (integrin subunit alpha 6)
- TBX1 (T-box transcription factor 1)
- BMP4 (bone morphogenetic protein 4)
- EREG (epiregulin)
- PROM2 (prominin 2)
- FGF19 (fibroblast growth factor 19)
- BMP2 (bone morphogenetic protein 2)
- CSF1R (colony stimulating factor 1 receptor)
- CIMAP3 (ciliary microtubule associated protein 3)
- CLIP3 (CAP-Gly domain containing linker protein 3)
- IRGM (immunity related GTPase M)
- RALB (RAS like proto-oncogene B)
- ROCK2 (Rho associated coiled-coil containing protein kinase 2)
- EGF (epidermal growth factor)
- ADIPOQ (adiponectin, C1Q and collagen domain containing)
- REPS1 (RALBP1 associated Eps domain containing 1)
- ABL1 (ABL proto-oncogene 1, non-receptor tyrosine kinase)
- FAM20A (FAM20A golgi associated secretory pathway pseudokinase)
- ARRB1 (arrestin beta 1)
- CARD14 (caspase recruitment domain family member 14)
- RIPK1 (receptor interacting serine/threonine kinase 1)
- NKX3-1 (NK3 homeobox 1)
- DHX34 (DExH-box helicase 34)
- LRRK2 (leucine rich repeat kinase 2)
- FLOT1 (flotillin 1)
- SEMA4D (semaphorin 4D)
- THBS1 (thrombospondin 1)
- ITLN1 (intelectin 1)
- BRAT1 (BRCA1 associated ATM activator 1)
- ATG14 (autophagy related 14)
- STK4 (serine/threonine kinase 4)
- ZNF622 (zinc finger protein 622)
- DSCAM (DS cell adhesion molecule)
- CD74 (CD74 molecule)
- GLMN (glomulin)
- FBH1 (F-box DNA helicase 1)
- FAXDC2 (fatty acid hydroxylase domain containing 2)
- C3 (complement C3)
- PLAUR (plasminogen activator, urokinase receptor)
- ZNF268 (zinc finger protein 268)
- AKTIP (AKT interacting protein)
- CIB1 (calcium and integrin binding 1)
- KDR (kinase insert domain receptor)
- CDK2AP1 (cyclin dependent kinase 2 associated protein 1)
- PELI2 (pellino E3 ubiquitin protein ligase family member 2)
- FZD7 (frizzled class receptor 7)
- ACVR2A (activin A receptor type 2A)
- RSPO1 (R-spondin 1)
- HLA-DRB1 (major histocompatibility complex, class II, DR beta 1)
- ANG (angiogenin)
- GAS6 (growth arrest specific 6)
- CD4 (CD4 molecule)
- PPIA (peptidylprolyl isomerase A)
- SDCBP (syndecan binding protein)
- KCTD20 (potassium channel tetramerization domain containing 20)
- PTK2 (protein tyrosine kinase 2)
- WDFY2 (WD repeat and FYVE domain containing 2)
- PKN1 (protein kinase N1)
- LIMCH1 (LIM and calponin homology domains 1)
- HDAC3 (histone deacetylase 3)
- EGFR (epidermal growth factor receptor)
- BCL10 (BCL10 immune signaling adaptor)
- ERBB4 (erb-b2 receptor tyrosine kinase 4)
- GRB10 (growth factor receptor bound protein 10)
- NPTN (neuroplastin)
- MUSK (muscle associated receptor tyrosine kinase)
- PDZD2 (PDZ domain containing 2)
- THPO (thrombopoietin)
- ZNF16 (zinc finger protein 16)
- RNASE1 (ribonuclease A family member 1, pancreatic)
- KNDC1 (kinase non-catalytic C-lobe domain containing 1)
- XBP1 (X-box binding protein 1)
- CAMKK2 (calcium/calmodulin dependent protein kinase kinase 2)
- GPNMB (glycoprotein nmb)
- RARRES2 (retinoic acid receptor responder 2)
- DSTYK (dual serine/threonine and tyrosine protein kinase)
- RAP2A (RAP2A, member of RAS oncogene family)
- ODAM (odontogenic, ameloblast associated)
- TNF (tumor necrosis factor)
- MT3 (metallothionein 3)
- FLT4 (fms related receptor tyrosine kinase 4)
- DAXX (death domain associated protein)
- MYDGF (myeloid derived growth factor)
- VEGFA (vascular endothelial growth factor A)
- S100A9 (S100 calcium binding protein A9)
- AREG (amphiregulin)
- LMO4 (LIM domain only 4)
- RASGRP1 (RAS guanyl releasing protein 1)
- MMP9 (matrix metallopeptidase 9)
- GPER1 (G protein-coupled estrogen receptor 1)
- SIRT1 (sirtuin 1)
- IL34 (interleukin 34)

Set: positive regulation of phosphorylation
Any process that activates or increases the frequency, rate or extent of addition of phosphate groups to a molecule. (Gene Ontology, GO_0042327)
Link: http://amigo.geneontology.org/amigo/term/GO:0042327
